Organism: Bos taurus
Source: Gene Ontology annotations
Aspect: biological process
Evidence codes: IBA biological aspect of ancestor; IEA electronic annotation; ISS sequence or structural similarity

Genes annotated directly (8):
- ABITRAM (actin binding transcription modulator): involved in, IEA; ISS; IBA
- BLOC1S6 (biogenesis of lysosomal organelles complex 1 subunit 6): involved in, IEA
- MAP2 (microtubule associated protein 2): involved in, IEA
- MAP6 (microtubule associated protein 6): involved in, IBA; IEA
- MAPK8IP2 (mitogen-activated protein kinase 8 interacting protein 2): involved in, IEA
- MEF2A (myocyte enhancer factor 2A): involved in, ISS
- SDC2 (syndecan 2): involved in, IBA
- TMEM106B (transmembrane protein 106B): involved in, ISS; IBA; IEA

Further genes annotated to more specific terms (10):
- WASL (WASP like actin nucleation promoting factor)
- PTN (pleiotrophin)
- CDC42 (cell division cycle 42)
- CTNND2 (catenin delta 2)
- ZNF365 (zinc finger protein 365)
- DOCK10 (dedicator of cytokinesis 10)
- DLG4 (discs large MAGUK scaffold protein 4)
- TAOK2 (TAO kinase 2)
- EPHB1 (EPH receptor B1)
- SHANK1 (SH3 and multiple ankyrin repeat domains 1)

GO term: dendrite morphogenesis
The process in which the anatomical structures of a dendrite are generated and organized.
Identifier: GO:0048813
Parent terms: is a neuron projection morphogenesis; part of dendrite development; part of cell morphogenesis involved in neuron differentiation
Child terms with annotated genes: dendritic spine morphogenesis (8); dendrite arborization (3); basal dendrite morphogenesis (1)
